KLHDC2
Homo sapiens, miEAA, miRTarBase mature

microRNAs (4):
- hsa-miR-19b-3p
- hsa-miR-93-5p
- hsa-miR-324-3p
- hsa-miR-19a-3p
